# gluconolactonase activity

Organism: Sus scrofa
Source: Gene Ontology annotations
Aspect: molecular function
Evidence codes: IBA biological aspect of ancestor; IEA electronic annotation; ISS sequence or structural similarity

Catalysis of the reaction: D-glucono-1,5-lactone + H2O = D-gluconate.

Genes annotated directly (1):
- RGN (regucalcin): enables, IEA; IBA; ISS

Identifier: GO:0004341
Parent terms: is a carboxylic ester hydrolase activity
